Organism: Homo sapiens
Source: Enrichr library DisGeNET
Set type: genes associated with a disease
Resource: https://www.disgenet.org

Genes (29):
ADA2 INPP4B CASC15 CLDN18 FAP KDM5B MYC AXL CIP2A WASF1 KRAS MIR30A EPCAM VDR WWOX FBXW7 COL11A2 TRE-TTC3-1 PLXND1 TSC1 U2AF1 TP53 CRKL CYTOR NOTCH1
TERT TREH PRMT2 VEGFA

Gene set: POLYARTERITIS NODOSA, CHILDHOOD-ONSET
